HIF1A (hypoxia inducible factor 1 subunit alpha)
Homo sapiens, ChEA3 tissue library, muscle

Content: genes co-expressed with the factor in samples of this tissue

Co-expressed genes (300):
ACSL4, PI4K2B, RP11-717K11.2, ALCAM, SLC39A6, PDGFC, TWF1, TMX3, IFIT5, TMEM123, TRIM5, ACTR3, TMX1, CFAP97, ITGB1, SOAT1, IQGAP1, ADSS2, REEP3, PRPF40A, ADAM10, RECQL, B2M, EXOC1, WASHC4,
CALU, SAR1A, TBK1, TCP11L1, TMEM171, SSR3, SNX6, PARP4, RAP1GDS1, ETAA1, MYO1B, EPS8, DPY19L1, UGCG, UBA6, STAMBPL1, STX2, C1GALT1, TMTC3, ASCC3, SNX14, NT5E, ZMPSTE24, ASAP2, PAFAH1B2,
ADAMTS6, LRRC17, MAP4K4, DSTNP1, COPB2, BRCA2, IFI16, ARFGAP3, RAB8A, GLIPR1, GTF2E2, MOB1A, PSD3, BBS7, VEGFC, MYO1E, ATP11C, RARS1, TPM4, IKBIP, GALNT5, SLFN12, HPS3, RP11-686D22.3, ZDHHC20,
XRN2, FAS, NECTIN3, LRRC8D, TMSB10, VANGL1, TMEM165, AP3B1, NUDCD1, NBN, BBS10, TMED2, FAM111A, PRKAA1, RBM45, RP11-134F2.8, TMED7, ARPC5, TOPORS, FGF2, GBP3, TMOD3, SACM1L, SCARB2, DYRK3,
ARFIP1, SMIM15, CD68, TMEM50A, PIGCP1, ARHGEF28, CSNK1G3, SLC38A2, ARSJ, FAM3C, TRIM34, RP3-468K18.6, ARHGAP18, LDAH, SPTLC1, AC093616.4, PDCD6IP, SS18, MGAT2, ADAM9, GLS, DPP4, TNPO1, ANKIB1, DCBLD2,
SERPINB8, ZNF229, RRAS2, EIF2AK2, PALM2AKAP2, BBX, PRKD1, C1GALT1C1, GNG12, PRSS23, CMTM1, SLC71A2, TMEM263, GNB4, MANEA, CNN3, VPS4B, MYBL1, PHF11, GOPC, SPART, PDS5A, ERO1A, DIMT1, STK17A,
C5orf15, DSEL, SMURF2, CORO1C, RP2, STK17B, CAPZA1, SYT1, COPB1, INSYN2B, GNS, HDX, FRMD6, DNAJC1, RAB27B, SLC39A9, TUT7, AHR, ZBTB1, SLC71A1, TM9SF3, RBBP9, SRGN, SAMD9L, CUL4B,
MYOF, FMN2, GDI2, STAM2, ROCK1, PSEN1, SLC9B2, RP11-397J20.1, SMARCAD1, WDFY1, SOCS4, STT3A, DKK1, UHRF2, TRIM21, GBP1, TIPE3, RAB8B, VCF1, BBS12, ANXA1, MTDH, ATP5PBP1, HERC4, BIRC2,
RASA1, SLC25A43, MAP4K5, RPN1, EIF2AK4, KYAT3, STAT1, SEC31A, CANX, LMAN1, CLMP, UTP25, EIF5A2, TM9SF2, SGPP1, PHTF1, PGBD1, PTX3, SNX7, MAML2, CLTC, NLRP10, UBLCP1, PIP4K2A, SEC23A,
BLID, MSN, MINPP1, ELL2, AC108463.2, MIS18BP1, FAM3C2P, CMTM6, MME, ZFP69, PSMD5, TWIST1, AQR, FKTN, SNAPC1, CCDC50, TGFBR2, DNAJC14, TMEM248, PTPN12, ARF6, CLIC1, CD2AP, GOLGA5, MYEOV,
LIMA1, EVC2, PIGK, SLFN5, SGTB, GOLM2, FAM169BP, YES1, SEC23B, CNOT8, IRAK4, BZW1, ATL3, TIPARP, ADAM17, AC009238.8, AK5, CRIM1, CMTR2, RP11-210N13.1, PHLDA1, TARS1, GALNT1, FAP, SRPX2,
CAV2, EMP3, DYNC1I2, TBC1D19, PALB2, TRAM1, ERI1, ANTXR2, MCFD2, CEP164, ZNF699, GTF2H1, BMAL2, ABCE1, BCAT1, AC009237.17, AC009238.7, TM2D2, MYO5A, FTSJ1, GGH, PICALM, GCNT1, PLCB3, RP11-72M10.4
